Organism: Mus musculus
Source: miEAA, miRWalk GO mature

microRNAs (6):
mmu-miR-223-3p, mmu-miR-219a-5p, mmu-miR-340-5p, mmu-miR-149-5p, mmu-let-7b-5p, mmu-miR-362-5p

microRNA set: GO0038085 vascular endothelial growth factor binding
